Organism: Sus scrofa
Source: Gene Ontology annotations
Aspect: molecular function
Evidence codes: IBA biological aspect of ancestor; IEA electronic annotation

Genes annotated directly (3):
- CRH (corticotropin releasing hormone): enables, IBA
- UCN (urocortin): enables, IBA
- UCN2 (urocortin 2): enables, IEA

GO term: corticotropin-releasing hormone receptor 2 binding
Binding to a corticotropin-releasing hormone receptor type 2 (CRHR2). The CRHR2 has several splice variants that are located in sub-cortical areas of the brain and in the periphery.
Identifier: GO:0051431
Synonyms: CRHR2 binding; type 2 corticotropin releasing factor receptor binding; type 2 corticotropin-releasing factor receptor binding
Parent terms: is a corticotropin-releasing hormone receptor binding
